chondroitin and dermatan biosynthesis
Mus musculus, MouseCyc, ConsensusPathDB

Genes (5):
- Chpf (chondroitin polymerizing factor)
- Chsy1 (chondroitin sulfate synthase 1)
- Chsy3 (chondroitin sulfate synthase 3)
- Csgalnact1 (chondroitin sulfate N-acetylgalactosaminyltransferase 1)
- Csgalnact2 (chondroitin sulfate N-acetylgalactosaminyltransferase 2)
